Disease: Sitosterolemia
Species: Homo sapiens
Database: DisGeNET, all sources
UMLS: C0342907
Class: Congenital Abnormality

Score 0.3 or more (2):
ABCG8, ABCG5

Score below 0.1, mostly text-mined (9):
- ABCA1 (ATP binding cassette subfamily A member 1)
- APOB (apolipoprotein B)
- HMGCR (3-hydroxy-3-methylglutaryl-CoA reductase)
- SREBF1 (sterol regulatory element binding transcription factor 1)
- SREBF2 (sterol regulatory element binding transcription factor 2)
- CNBP (CCHC-type zinc finger nucleic acid binding protein)
- ABCG2 (ATP binding cassette subfamily G member 2 (JR blood group))
- NPC1L1 (NPC1 like intracellular cholesterol transporter 1)
- PCSK9 (proprotein convertase subtilisin/kexin type 9)
